CXCL12-activated CXCR4 signaling pathway
Rattus norvegicus, Gene Ontology annotations

The series of molecular signals initiated by the binding of the C-X-C chemokine CXCL12 to a C-X-C chemokine type 4 receptor (CXCR4) on the surface of a target cell, and ending with the regulation of a downstream cellular process, e.g. transcription.

Identifier: GO:0038160
Synonyms: CXCL12-activated CXCR4 signalling pathway
Parent terms: is a chemokine (C-X-C motif) ligand 12 signaling pathway; is a C-X-C chemokine receptor CXCR4 signaling pathway
Aspect: biological process
Evidence codes: IBA biological aspect of ancestor; IEA electronic annotation; ISO sequence orthology; ISS sequence or structural similarity

Genes annotated directly (5):
- Cxcr4 (C-X-C motif chemokine receptor 4): acts upstream of or within, ISO | involved in, ISS; ISO
- Cxcl12 (C-X-C motif chemokine ligand 12): involved in, ISO
- Entrep1 (endosomal transmembrane epsin interactor 1): involved in, IEA; ISO
- Wbp1l (WW domain binding protein 1-like): acts upstream of or within, ISO | involved in, IBA
- Trem2 (triggering receptor expressed on myeloid cells 2): acts upstream of or within positive effect, ISO
